Gene set: positive regulation of receptor activity
Species: Homo sapiens
Database: Harmonizome dataset GO Biological Process Annotations
Description: Any process that activates or increases the frequency, rate or extent of receptor activity. (Gene Ontology, GO_2000273)
Link: http://amigo.geneontology.org/amigo/term/GO:2000273
Set type: biological process
Association: gene-biological process associations from curated gene annotations
Measurement: association by literature curation

Genes (31):
- ACTN2 (actinin alpha 2)
- ADAM17 (ADAM metallopeptidase domain 17)
- ADORA1 (adenosine A1 receptor)
- ADRA2A (adrenoceptor alpha 2A)
- ADRA2B (adrenoceptor alpha 2B)
- ADRA2C (adrenoceptor alpha 2C)
- ANXA2 (annexin A2)
- BAZ1B (bromodomain adjacent to zinc finger domain 1B)
- CDK5 (cyclin dependent kinase 5)
- EGF (epidermal growth factor)
- EPGN (epithelial mitogen)
- EREG (epiregulin)
- FBXW7 (F-box and WD repeat domain containing 7)
- GREM1 (gremlin 1, DAN family BMP antagonist)
- HAP1 (huntingtin associated protein 1)
- HTT (huntingtin)
- IGF2 (insulin like growth factor 2)
- MED1 (mediator complex subunit 1)
- MED16 (mediator complex subunit 16)
- NCOA2 (nuclear receptor coactivator 2)
- NCOA3 (nuclear receptor coactivator 3)
- NEURL1 (neuralized E3 ubiquitin protein ligase 1)
- NLGN3 (neuroligin 3)
- PARK7 (Parkinsonism associated deglycase)
- PKD2 (polycystin 2, transient receptor potential cation channel)
- PPARGC1B (PPARG coactivator 1 beta)
- PRKCE (protein kinase C epsilon)
- RELN (reelin)
- SHANK3 (SH3 and multiple ankyrin repeat domains 3)
- SRA1 (steroid receptor RNA activator 1)
- TGFA (transforming growth factor alpha)
